Gene set: malignant hyperthermia
Organism: Homo sapiens
Source: Enrichr library OMIM Expanded
Set type: genes associated with a disease
Resource: http://www.omim.org/downloads

Genes (83):
- ADCY1 (adenylate cyclase 1)
- ADCY2 (adenylate cyclase 2)
- ADCY5 (adenylate cyclase 5)
- ADORA2A (adenosine A2a receptor)
- ADRB2 (adrenoceptor beta 2)
- AHR (aryl hydrocarbon receptor)
- AIP (AHR interacting HSP90 co-chaperone)
- AKAP13 (A-kinase anchoring protein 13)
- APC (APC regulator of Wnt signaling pathway)
- ARHGEF4 (Rho guanine nucleotide exchange factor 4)
- ARNT (aryl hydrocarbon receptor nuclear translocator)
- AXIN2 (axin 2)
- BUB1 (BUB1 mitotic checkpoint serine/threonine kinase)
- CAV1 (caveolin 1)
- CAV3 (caveolin 3)
- CCND1 (cyclin D1)
- CDK1 (cyclin dependent kinase 1)
- CDX2 (caudal type homeobox 2)
- CEBPA (CCAAT enhancer binding protein alpha)
- CGA (glycoprotein hormones, alpha polypeptide)
- CREB1 (cAMP responsive element binding protein 1)
- CREBBP (CREB binding lysine acetyltransferase)
- CRHR1 (corticotropin releasing hormone receptor 1)
- CSNK2A1 (casein kinase 2 alpha 1)
- CSNK2A2 (casein kinase 2 alpha 2)
- CTBP1 (C-terminal binding protein 1)
- CTNNB1 (catenin beta 1)
- CXCR2 (C-X-C motif chemokine receptor 2)
- DRD1 (dopamine receptor D1)
- DRD2 (dopamine receptor D2)
- EGFR (epidermal growth factor receptor)
- EP300 (EP300 lysine acetyltransferase)
- FOS (Fos proto-oncogene, AP-1 transcription factor subunit)
- FUS (FUS DNA/RNA binding protein)
- GIPC1 (GIPC PDZ domain containing family member 1)
- GNAI2 (G protein subunit alpha i2)
- GNAQ (G protein subunit alpha q)
- GNAS (GNAS complex locus)
- GTF2B (general transcription factor IIB)
- HDAC2 (histone deacetylase 2)
- HMGA2 (high mobility group AT-hook 2)
- HNF1A (HNF1 homeobox A)
- HNF1B (HNF1 homeobox B)
- HNF4A (hepatocyte nuclear factor 4 alpha)
- HSP90AA1 (heat shock protein 90 alpha family class A member 1)
- IGF1R (insulin like growth factor 1 receptor)
- IQGAP1 (IQ motif containing GTPase activating protein 1)
- JAK1 (Janus kinase 1)
- JAK2 (Janus kinase 2)
- KPNA2 (karyopherin subunit alpha 2)
- LHB (luteinizing hormone subunit beta)
- LHCGR (luteinizing hormone/choriogonadotropin receptor)
- MEN1 (menin 1)
- MHS2 (malignant hyperthermia susceptibility 2)
- MHS3 (Malignant hyperthermia susceptibility 3)
- MHS4 (malignant hyperthermia susceptibility 4)
- MHS6 (malignant hyperthermia susceptibility 6)
- NCOR2 (nuclear receptor corepressor 2)
- NFKB1 (nuclear factor kappa B subunit 1)
- NHERF1 (NHERF family PDZ scaffold protein 1)
- NR2F1 (nuclear receptor subfamily 2 group F member 1)
- OPRD1 (opioid receptor delta 1)
- PIK3R1 (phosphoinositide-3-kinase regulatory subunit 1)
- PLAG1 (PLAG1 zinc finger)
- POU2F1 (POU class 2 homeobox 1)
- PPARA (peroxisome proliferator activated receptor alpha)
- PPP2CA (protein phosphatase 2 catalytic subunit alpha)
- PRKACA (protein kinase cAMP-activated catalytic subunit alpha)
- PTGIR (prostaglandin I2 receptor)
- PTK2 (protein tyrosine kinase 2)
- PTPN13 (protein tyrosine phosphatase non-receptor type 13)
- PTPRK (protein tyrosine phosphatase receptor type K)
- PTPRU (protein tyrosine phosphatase receptor type U)
- RELA (RELA proto-oncogene, NF-kB subunit)
- RGS18 (regulator of G protein signaling 18)
- RYR1 (ryanodine receptor 1)
- SMAD1 (SMAD family member 1)
- STAT3 (signal transducer and activator of transcription 3)
- TFAP2A (transcription factor AP-2 alpha)
- THRA (thyroid hormone receptor alpha)
- TSHB (thyroid stimulating hormone subunit beta)
- TSHR (thyroid stimulating hormone receptor)
- VIPR1 (vasoactive intestinal peptide receptor 1)
